Gene class: Cell line expression cluster 9: Skin cancer - Melanin biosynthesis
Species: Homo sapiens
Database: Human Protein Atlas

Genes (199):
STX7, SLC31A1, IVNS1ABP, SPATS1, SLC6A17, RNLS, MBP, ZFYVE26, ANKRD39, DEFB126, GLMP, CXorf65, ABCD1, CYTH3, FAM124A, SPSB1, ENTHD1, TYR, CDK2, MC1R, HSD3B2, SAMM50, DSTYK, IGSF11, PHACTR1,
STXBP1, CLCN7, TRBV24-1, DOCK7, GYG2, SPIRE1, STK32A, TP53TG3D, CREM, ZFYVE16, APOLD1, UAP1L1, GNPTAB, NAV2, RDH8, SUGCT, FN3K, TUBB4A, OSBPL1A, MAFF, QPCT, ST6GALNAC3, TANGO2, PAEP, TRPM1,
NSG1, PSEN2, HIBCH, CRTC3, CTLA4, CPEB1, WIPI1, GPR137B, VPS18, TPPP, UBAP1L, GOLGA7B, MITF, KRTAP19-1, SDCBP, MYO1D, MLANA, MCF2L, TTYH3, SLC38A8, ASAH1, BIRC7, ATOX1, DCT, CSTB,
QDPR, TNFRSF14, ATP6V0D2, NR4A3, DAB2, SEMA6A, TMEM272, FAM167B, ATP7A, PERM1, TSPAN10, TMEM204, ZC3H11B, IGHV2OR16-5, PLA1A, RAB17, ENSG00000274175, SLC27A3, SNX9, OSTM1, TYRP1, CYGB, ZNF106, OR7A5, SLC19A2,
SLC24A5, TDO2, SLC5A10, UBL3, RHOQ, RAB27A, CABLES1, CAPN3, LOC647264, TMEM117, GSTO1, RGS12, BMPR2, MYO10, SS18L1, TTYH2, SH3PXD2B, GYPC, SOAT1, ACCSL, IGSF8, ABCB5, GAGE12B, ITPKB, CA14,
RAB32, ENSG00000260836, RAB38, ZNF697, TRIM63, NOX5, ATP6V0A1, CD63, GPAT4, SCML4, TMEM163, PMEL, METTL9, GAPDHS, TCFL5, PLEKHA5, MCOLN1, GPR161, CAPG, WDFY1, CYP2U1, SLC45A2, TLNRD1, PLXNC1, TMC3,
LDHC, FAH, EN2, FARP2, TESK2, SEPTIN4, SLC16A6, TP53TG3F, OCA2, SLC5A4, STRADB, PACSIN2, PLEKHO2, TRBV25-1, MYO5A, RENBP, WIPF3, TDRD3, PRDM7, RLBP1, SORT1, VAT1, CNDP1, SGK1, CEACAM1,
SEMA5A, HTN1, TBC1D16, NDN, TTC3, AMDHD2, BEST1, GJB1, FMN1, LOC112267897, GPR143, DIP2C, RAB3IL1, CCL18, SNCA, FYCO1, CTNNB1, TBC1D7, ZC3H13, LURAP1, NCKAP5L, PRKD3, TP53TG3B, NBL1
